DNAJB3 (Homo sapiens): relations recorded in curated interaction databases

DNAJB3 interacts with ABRAXAS2 (BioGRID) [PMID 33957083]; AIP (BioGRID) [PMID 33961781]; ANKRD13A (BioGRID) [PMID 33961781]; ARGLU1 (BioGRID) [PMID 33957083]; B2M (IntAct) [PMID 28169297]; BAG3 (BioGRID) [PMID 23824909]; BAG5 (BioGRID) [PMID 33957083]; BAP1 (BioGRID) [PMID 35446349]; BBS7 (BioGRID) [PMID 33957083]; C19orf25 (BioGRID) [PMID 33961781]; C1D (BioGRID) [PMID 33961781]; CAPRIN1 (BioGRID) [PMID 33957083]; CCNF (BioGRID) [PMID 33729478]; CFTR (IntAct) [PMID 26618866]; CHEK1 (BioGRID) [PMID 33961781]; COPS4 (BioGRID) [PMID 33957083]; DNAJA1 (BioGRID) [PMID 33957083]; DNAJC7 (BioGRID) [PMID 33957083]; DNPEP (BioGRID) [PMID 33961781]; DYNC1I2 (BioGRID) [PMID 33961781]; EDRF1 (BioGRID) [PMID 33961781]; EWSR1 (IntAct/BioGRID/HPRD) [PMID 16189514]; FBXO10 (BioGRID) [PMID 33961781]; GINS1 (BioGRID) [PMID 33961781]; GINS2 (BioGRID) [PMID 33961781].
DNAJB3 interacts with GINS3 (BioGRID) [PMID 33961781]; GPX1 (BioGRID) [PMID 33961781]; GRPEL1 (BioGRID) [PMID 33957083]; HNRNPA1 (BioGRID) [PMID 33957083]; HSP90AB4P (BioGRID) [PMID 33961781]; HSPA4 (BioGRID) [PMID 33957083]; HSPA6 (BioGRID) [PMID 33957083]; HSPA8 (BioGRID) [PMID 33957083]; HSPA9 (BioGRID) [PMID 33957083]; HYPK (BioGRID) [PMID 23272104]; KIF14 (BioGRID) [PMID 31586073]; MEIS1 (BioGRID) [PMID 33961781]; NXT1 (BioGRID) [PMID 33961781]; PCBD1 (BioGRID) [PMID 33961781]; PGRMC1 (BioGRID) [PMID 33957083]; PTER (BioGRID) [PMID 33961781]; RBM39 (BioGRID) [PMID 28302793]; SCYL1 (BioGRID) [PMID 33961781]; SEH1L (BioGRID) [PMID 33957083]; SIRT1 (BioGRID) [PMID 33957083]; SOX2 (BioGRID) [PMID 34732716]; TBCE (BioGRID) [PMID 33961781]; TCAF1 (BioGRID) [PMID 33961781]; TMEM231 (BioGRID) [PMID 33957083]; TRAF3IP2 (BioGRID) [PMID 33961781].
DNAJB3 interacts with TRIM65 (BioGRID) [PMID 33961781]; UFL1 (BioGRID) [PMID 32807901]; UTP6 (BioGRID) [PMID 33961781]; VPS26B (BioGRID) [PMID 33961781].